Disease: syphilis
Species: Mus musculus
Database: Alliance of Genome Resources disease annotations
Description: A primary bacterial infectious disease that is a sexually transmitted systemic disease, has material basis in Treponema pallidum subsp pallidum, which is transmitted by sexual contact, transmitted by blood product transfusion, transmitted by congenital method from mother to fetus or transmitted by contact with infectious lesions. If left untreated, produces chancres, rashes, and systemic lesions in a clinical course with three stages continued over many years.
Identifier: DOID:4166
Synonyms: chancre; chancres; great pox; syphilitic chancre
Parent terms: is a primary bacterial infectious disease; is a Treponemal Infections; is a Bacterial Sexually Transmitted Diseases
Evidence codes: IEA electronic annotation

Associated genes (6):
- Nefl (neurofilament, light polypeptide): marker via orthology, IEA based on NEFL (Hsa)
- Ccr5 (C-C motif chemokine receptor 5): marker via orthology, IEA based on CCR5 (Hsa)
- Kir3dl2 (killer cell immunoglobulin-like receptor, three domains, long cytoplasmic tail, 2): implicated via orthology, IEA based on KIR3DS1 (Hsa)
- Kir3dl1 (killer cell immunoglobulin-like receptor, three domains, long cytoplasmic tail, 1): implicated via orthology, IEA based on KIR3DS1 (Hsa)
- Trem2 (triggering receptor expressed on myeloid cells 2): marker via orthology, IEA based on TREM2 (Hsa)
- Foxp3 (forkhead box P3): marker via orthology, IEA based on FOXP3 (Hsa)
